Organism: Homo sapiens
Source: ChEA3 tissue library, urinary
Content: genes co-expressed with the factor in samples of this tissue

Co-expressed genes (300):
SHROOM4, PDE2A, FLI1, RP11-693N9.2, TM6SF1, CLEC1A, ARHGAP31, HECW2, CTD-2179L22.1, AC012066.1, TEK, OR7A17, RGS7BP, DLL4, THAP12P9, CD180, DRC5, SSX5, FASLG, CYLC2, AL138479.3, ACTG1P17, ATP5MGL, SEC63P1, LST1,
RP1-130L23.1, TREML2, RP3-393P12.1, NDUFB5P1, PLA2G7, VEZF1P1, RP11-57K17.1, FKBP1C, GIMAP2, PRKAR1AP1, HSP90AA5P, HSP90AB3P, RP11-168J18.6, RP11-673E1.3, HLX, FAM216B, RP11-480I12.2, RP11-124D2.7, ISCA1P1, RPL7P11, GOLGA6L7, CD300E, SERBP1P6, PAX4, FAM180B,
NACA3P, HSP90AB7P, HNRNPA3P1, OR7E162P, CCN5, PTMAP8, CTNNA1P1, RP11-12A20.7, KCNJ5, POTEKP, PDIA3P1, SDC4P, RP11-1109M24.13, DNAJB1P1, RP11-641C17.1, RPL7L1P12, NECTIN4-AS1, RP11-85G20.2, NUDT4B, NUDT4P2, RP11-161H23.10, AC079150.2, C10orf53, KCNK10, RP11-572M11.2,
RP11-37J13.1, RP11-1109M24.14, WASF4P, ARL2BPP2, RP11-641A6.5, AC125238.2, DAZAP2P1, KASH5, CASP12, YWHAEP5, GPX6, PTMAP2, EIF4A1P10, CTD-2200P10.1, AC016712.2, RP11-385M4.2, R3HDM2P2, UBE2D3P2, RP3-432I18.1, SPATA2P1, FAM43A, RBMXP4, HNRNPA1P46, RP11-438L7.3, POLR2MP1,
ALDOAP2, HNRNPA3P15, RPL34P33, UBBP3, CHRNA2, RP11-23F23.3, PPATP1, POTEJ, MYL6P5, UBBP1, AL596220.1, ACTG1P9, HSPA1L, BTF3P9, CACNG3, DPH3P1, RAP1AP, NPM1P6, AC111200.7, HNRNPH1P3, RPLP1P11, RP11-396C23.3, NUCKS1P1, HSP90AA6P, DHX9P1,
RP4-682C21.2, RP1-136J15.5, AC009413.2, CACNA1F, TECRP2, SEPTIN7P8, PLEKHA3P1, RP13-75G22.1, CYCSP29, RP11-492I2.1, AC005795.1, ACTG1P21, RP4-791C19.1, RP11-471J7.1, PTGES3P1, PRR13P4, BMPR1AP1, RP11-524L6.2, RP3-406A7.3, RP11-514O12.4, CTA-714B7.4, CTB-95D12.1, RBMY2FP, AC079305.5, HNRNPA1P43,
MSNP1, HNRNPA1P18, CTC-512J14.7, RP11-804H8.5, GFRAL, RP11-759L5.2, AC013470.6, RP6-218J18.2, BRWD1P2, CLUHP6, RPS4XP3, NPM1P49, MTRNR2L10, CD40LG, RP11-722G7.1, H4C12, RP11-329A14.2, DNAJA1P5, RP1-144F13.4, BORCS8, KRT8P10, EIF3LP3, PGAM1P2, DYNLL1P3, CTA-242H14.1,
RP11-440K22.1, ST13P18, BIRC8, MTRNR2L13, RP11-538P18.1, CHCHD3P3, EIF5P1, COX6CP16, CALM2P2, RP1-146I3.1, HSPD1P1, RP11-126D17.1, C10orf71, ANP32BP3, RP11-30M20.1, RP11-229A12.2, H3-5, AKAP17BP, RP11-157L3.11, UBBP4, RP11-386M24.4, AC019109.1, RP1-182O16.1, ITPR1, KRT8P24,
HS6ST1P1, RPS4XP6, KRT26, RP11-430C1.2, RP11-574F21.3, SRRM4, HNRNPA3P2, RPS17P2, RP11-334L9.1, AC092573.2, RP11-32B5.1, RP11-490K7.1, COP1P1, RP11-467L13.4, AC026271.5, VTI1BP1, RP11-123M21.2, PTMAP1, B3GNT2P1, RP11-185N2.1, ACTBP11, RP11-1217F2.1, RP11-434I12.5, GAPDHP51, BTBD10P1,
IMMTP1, RP11-446E9.1, RPL17P51, IRAK1BP1, AC068137.13, ACTBL2, RP11-548K12.2, YWHAQP7, HSP90AB6P, RP5-837J1.1, IL5RA, RP11-166J22.1, UBE2NL, RP11-92C4.4, KB-1205A7.1, HSP90B2P, GPR21, RP11-157J24.1, RP11-295H24.3, AC009502.1, BTF3L4P3, SLC25A5P8, FABP3P2, RP11-420L9.2, RANP3,
RP11-154D3.1, HLA-F, RP11-77P16.1, RP11-286H14.4, CAP1P2, AC099535.4, RP11-305L7.5, RP11-51O6.1, RP11-506H20.2, ABCF2P1, HMGB1P12, PALMD, RPS4XP10, RAP1BP1, ARL6IP1P1, AC007238.1, RP11-313E4.1, RP4-803A2.1, RP11-214N15.5, RP11-147K6.2, AC002056.3, NDUFB9P2, HSPA8P14, AKR1B10P2, AC017079.3,
UBE2HP1, RP11-680L20.1, GOT2P2, AC005077.7, PTP4A1P2, ATP5F1AP7, RP11-411B10.5, COX5BP1, AC108039.1, CALM2P3, ATP6V1E1P1, CFL1P4, EEF1A1P7, RP11-96C23.12, RPL7P5, TOMM20P2, BRWD1P1, ZNF625, RP11-672L10.5, SMIM21, ALDOAP1, RPS4XP19, NPM1P43, RP11-129H15.4, AFG3L2P1

Transcription factor: ZNF366 (zinc finger protein 366)
